Organism: Rattus norvegicus
Source: Gene Ontology annotations
Aspect: biological process
Evidence codes: IEP expression pattern; ISO sequence orthology

Genes annotated directly (3):
- Ggt1 (gamma-glutamyltransferase 1): involved in, IEP PMID:10934156
- Hhex (hematopoietically expressed homeobox): acts upstream of or within, ISO
- Hnf1b (HNF1 homeobox B): acts upstream of or within, ISO

GO term: hepatoblast differentiation
The process in which a relatively unspecialized cell acquires specialized features of a hepatoblast. A hepatoblast is a cell that retains the ability to divide and proliferate throughout life to provide progenitor cells that can differentiate into hepatocytes and cholangiocytes.
Identifier: GO:0061017
Parent terms: is a epithelial cell differentiation; is a stem cell differentiation; part of liver development
